microRNA set: positive regulation of gene expression (GO:0010628)
Species: Rattus norvegicus
Database: miEAA, GO Annotations mature

microRNAs (8):
rno-miR-101a-3p, rno-miR-17-5p, rno-miR-18a-5p, rno-miR-199a-3p, rno-miR-208a-3p, rno-miR-21-5p, rno-miR-214-3p, rno-miR-29a-3p
